Hylobates lar: curated Gene Ontology annotations
Source: UniProt-GOA
Evidence codes: ISS sequence or structural similarity

3-galactosyl-N-acetylglucosaminide 4-alpha-L-fucosyltransferase activity (molecular function, GO:0017060)
- FUT5 (4-galactosyl-N-acetylglucosaminide 3-alpha-L-fucosyltransferase FUT5): enables, ISS

4-galactosyl-N-acetylglucosaminide 3-alpha-L-fucosyltransferase activity (molecular function, GO:0017083)
- FUT5: enables, ISS

ADP binding (molecular function, GO:0043531)
- NOD2 (Nucleotide-binding oligomerization domain-containing protein 2): enables, ISS

CARD domain binding (molecular function, GO:0050700)
- NOD2: enables, ISS

CCR6 chemokine receptor binding (molecular function, GO:0031731)
- DEFB1 (Beta-defensin 1): enables, ISS

DNA binding (molecular function, GO:0003677)
- MYC (Myc proto-oncogene protein): enables, ISS
- FOXP2 (Forkhead box protein P2): enables, ISS

DNA-binding transcription factor activity, RNA polymerase II-specific (molecular function, GO:0000981)
- MYC: enables, ISS

E-box binding (molecular function, GO:0070888)
- MYC: enables, ISS

NADH dehydrogenase (ubiquinone) activity (molecular function, GO:0008137)
- MT-ND4L (NADH-ubiquinone oxidoreductase chain 4L): enables, ISS
- MT-ND5 (NADH-ubiquinone oxidoreductase chain 5): enables, ISS
- MT-ND4 (NADH-ubiquinone oxidoreductase chain 4): enables, ISS
- MT-ND1 (NADH-ubiquinone oxidoreductase chain 1): enables, ISS
- MT-ND3 (NADH-ubiquinone oxidoreductase chain 3): enables, ISS
- MT-ND6 (NADH-ubiquinone oxidoreductase chain 6): enables, ISS
- MT-ND2 (NADH-ubiquinone oxidoreductase chain 2): enables, ISS

alpha-(1,2)-fucosyltransferase activity (molecular function, GO:0031127)
- FUT2 (Galactoside alpha-(1,2)-fucosyltransferase 2): enables, ISS

amyloid-beta binding (molecular function, GO:0001540)
- APOE (Apolipoprotein E): enables, ISS

calcium ion binding (molecular function, GO:0005509)
- GJB2 (Gap junction beta-2 protein): enables, ISS

copper ion binding (molecular function, GO:0005507)
- SOD1 (Superoxide dismutase [Cu-Zn]): enables, ISS
- PRNP (Major prion protein): enables, ISS

cytochrome-c oxidase activity (molecular function, GO:0004129)
- MT-CO2 (Cytochrome c oxidase subunit 2): enables, ISS; contributes to, ISS
- MT-CO3 (Cytochrome c oxidase subunit 3): enables, ISS
- MT-CO1 (Cytochrome c oxidase subunit 1): enables, ISS; contributes to, ISS

enzyme binding (molecular function, GO:0019899)
- NOD2: enables, ISS

galactoside 2-alpha-L-fucosyltransferase activity (molecular function, GO:0008107)
- FUT2: enables, ISS

gap junction channel activity (molecular function, GO:0005243)
- GJB2: enables, ISS

glutathione peroxidase activity (molecular function, GO:0004602)
- GPX4 (Phospholipid hydroperoxide glutathione peroxidase): enables, ISS
- GPX2 (Glutathione peroxidase 2): enables, ISS
- GPX3 (Glutathione peroxidase 3): enables, ISS
- GPX1 (Glutathione peroxidase 1): enables, ISS

heparan sulfate binding (molecular function, GO:1904399)
- PPIA (Peptidyl-prolyl cis-trans isomerase A): enables, ISS

heparan sulfate proteoglycan binding (molecular function, GO:0043395)
- APOE: enables, ISS

heparin binding (molecular function, GO:0008201)
- APOE: enables, ISS

identical protein binding (molecular function, GO:0042802)
- DEFB1: enables, ISS
- ALDH5A1 (Succinate-semialdehyde dehydrogenase, mitochondrial): enables, ISS
- GPX3: enables, ISS
- APOE: enables, ISS

integrin binding (molecular function, GO:0005178)
- PPIA: enables, ISS

lipopolysaccharide binding (molecular function, GO:0001530)
- DEFB118 (Defensin beta 118): enables, ISS

low-density lipoprotein particle receptor binding (molecular function, GO:0050750)
- APOE: enables, ISS

manganese ion binding (molecular function, GO:0030145)
- SOD2 (Superoxide dismutase [Mn], mitochondrial): enables, ISS

microtubule binding (molecular function, GO:0008017)
- MAPT (Microtubule-associated protein tau): enables, ISS

muramyl dipeptide binding (molecular function, GO:0032500)
- NOD2: enables, ISS

pattern recognition receptor activity (molecular function, GO:0038187)
- TRIM5 (Tripartite motif-containing protein 5): enables, ISS
- NOD2: enables, ISS

peptidoglycan binding (molecular function, GO:0042834)
- NOD2: enables, ISS

peptidyl-prolyl cis-trans isomerase activity (molecular function, GO:0003755)
- PPIA: enables, ISS

phospholipid-hydroperoxide glutathione peroxidase activity (molecular function, GO:0047066)
- GPX4: enables, ISS
- GPX2: enables, ISS
- GPX1: enables, ISS

protein homodimerization activity (molecular function, GO:0042803)
- FOXP2: enables, ISS

protein kinase binding (molecular function, GO:0019901)
- NOD2: enables, ISS

protein phosphatase 2B binding (molecular function, GO:0030346)
- SOD1: enables, ISS

protein-containing complex binding (molecular function, GO:0044877)
- MYC: enables, ISS

protein-folding chaperone binding (molecular function, GO:0051087)
- SOD1: enables, ISS

proton channel activity (molecular function, GO:0015252)
- MT-ATP6 (ATP synthase F(0) complex subunit a): enables, ISS

selenium binding (molecular function, GO:0008430)
- GPX3: enables, ISS

succinate-semialdehyde dehydrogenase (NAD+) activity (molecular function, GO:0004777)
- ALDH5A1: enables, ISS

superoxide dismutase activity (molecular function, GO:0004784)
- SOD2: enables, ISS
- SOD1: enables, ISS

ubiquitin binding (molecular function, GO:0043130)
- NOD2: enables, ISS

ubiquitin-protein transferase activity (molecular function, GO:0004842)
- TRIM5: enables, ISS

zinc ion binding (molecular function, GO:0008270)
- SOD1: enables, ISS

DNA damage response (biological process, GO:0006974)
- MYC: involved in, ISS

G1/S transition of mitotic cell cycle (biological process, GO:0000082)
- MYC: involved in, ISS

GABA catabolic process (biological process, GO:0009450)
- ALDH5A1: involved in, ISS

MAPK cascade (biological process, GO:0000165)
- MYC: involved in, ISS

activation of innate immune response (biological process, GO:0002218)
- TRIM5: involved in, ISS

activation of protein kinase B activity (biological process, GO:0032148)
- PPIA: involved in, ISS

apoptotic process (biological process, GO:0006915)
- PPIA: involved in, ISS

arachidonate metabolic process (biological process, GO:0019369)
- GPX4: involved in, ISS
- GPX1: involved in, ISS

auditory receptor cell stereocilium organization (biological process, GO:0060088)
- SOD1: involved in, ISS

calcium-mediated signaling (biological process, GO:0019722)
- DEFB1: involved in, ISS

caudate nucleus development (biological process, GO:0021757)
- FOXP2: involved in, ISS

cell adhesion molecule production (biological process, GO:0060352)
- PPIA: involved in, ISS

cell-cell signaling (biological process, GO:0007267)
- GJB2: involved in, ISS

cellular response to lipopolysaccharide (biological process, GO:0071222)
- NOD2: involved in, ISS

cellular response to muramyl dipeptide (biological process, GO:0071225)
- NOD2: involved in, ISS

cellular response to oxidative stress (biological process, GO:0034599)
- PPIA: involved in, ISS
- SOD2: involved in, ISS

central nervous system development (biological process, GO:0007417)
- ALDH5A1: involved in, ISS

ceramide metabolic process (biological process, GO:0006672)
- FUT5: involved in, ISS

cholesterol efflux (biological process, GO:0033344)
- APOE: involved in, ISS

chromatin remodeling (biological process, GO:0006338)
- MYC: involved in, ISS

chromosome organization (biological process, GO:0051276)
- MYC: involved in, ISS

chylomicron remnant clearance (biological process, GO:0034382)
- APOE: involved in, ISS

defense response to Gram-negative bacterium (biological process, GO:0050829)
- DEFB1: involved in, ISS
- DEFB118: involved in, ISS

defense response to Gram-positive bacterium (biological process, GO:0050830)
- DEFB1: involved in, ISS
- DEFB118: involved in, ISS

defense response to bacterium (biological process, GO:0042742)
- NOD2: involved in, ISS

detection of bacterium (biological process, GO:0016045)
- NOD2: involved in, ISS

detection of muramyl dipeptide (biological process, GO:0032498)
- NOD2: involved in, ISS

embryo implantation (biological process, GO:0007566)
- SOD1: involved in, ISS

endothelial cell activation (biological process, GO:0042118)
- PPIA: involved in, ISS

gap junction-mediated intercellular transport (biological process, GO:1990349)
- GJB2: involved in, ISS

glutathione metabolic process (biological process, GO:0006749)
- SOD1: involved in, ISS

glycoprotein biosynthetic process (biological process, GO:0009101)
- FUT2: involved in, ISS

heart contraction (biological process, GO:0060047)
- SOD1: involved in, ISS

high-density lipoprotein particle assembly (biological process, GO:0034380)
- APOE: involved in, ISS

host-mediated modulation of intestinal microbiota composition (biological process, GO:0048874)
- NOD2: involved in, ISS

hydrogen peroxide biosynthetic process (biological process, GO:0050665)
- SOD1: involved in, ISS

innate immune response (biological process, GO:0045087)
- DEFB118: involved in, ISS
- NOD2: involved in, ISS

intermediate-density lipoprotein particle clearance (biological process, GO:0071831)
- APOE: involved in, ISS

intestinal stem cell homeostasis (biological process, GO:0036335)
- NOD2: involved in, ISS

intracellular iron ion homeostasis (biological process, GO:0006879)
- MYC: involved in, ISS
- SOD1: involved in, ISS

intracellular signal transduction (biological process, GO:0035556)
- NOD2: involved in, ISS

keratinocyte differentiation (biological process, GO:0030216)
- IVL (Involucrin): involved in, ISS

killing of cells of another organism (biological process, GO:0031640)
- DEFB118: involved in, ISS; involved in, ISS in interaction with taxon 83333

leukocyte chemotaxis (biological process, GO:0030595)
- PPIA: involved in, ISS

lipoprotein biosynthetic process (biological process, GO:0042158)
- APOE: involved in, ISS

lipoxygenase pathway (biological process, GO:0019372)
- GPX4: involved in, ISS
- GPX1: involved in, ISS

locomotory behavior (biological process, GO:0007626)
- SOD1: involved in, ISS

melanosome organization (biological process, GO:0032438)
- APOE: involved in, ISS

microtubule cytoskeleton organization (biological process, GO:0000226)
- MAPT: involved in, ISS

mitochondrial electron transport, NADH to ubiquinone (biological process, GO:0006120)
- MT-ND5: involved in, ISS
- MT-ND4: involved in, ISS
- MT-ND1: involved in, ISS
- MT-ND3: involved in, ISS
- MT-ND6: involved in, ISS
- MT-ND2: involved in, ISS

mitochondrial respiratory chain complex I assembly (biological process, GO:0032981)
- MT-ND5: involved in, ISS
- MT-ND4: involved in, ISS
- MT-ND1: involved in, ISS
- MT-ND6: involved in, ISS
- MT-ND2: involved in, ISS

muscle cell cellular homeostasis (biological process, GO:0046716)
- SOD1: involved in, ISS

myeloid cell homeostasis (biological process, GO:0002262)
- SOD1: involved in, ISS

negative regulation of DNA-templated transcription (biological process, GO:0045892)
- Q15JD8 (Protein PML): involved in, ISS

negative regulation of amyloid fibril formation (biological process, GO:1905907)
- APOE: involved in, ISS

negative regulation of angiogenesis (biological process, GO:0016525)
- Q15JD8: involved in, ISS

negative regulation of apoptotic process (biological process, GO:0043066)
- MYC: involved in, ISS

negative regulation of cell adhesion (biological process, GO:0007162)
- DEFB118: involved in, ISS

negative regulation of cell division (biological process, GO:0051782)
- MYC: involved in, ISS

negative regulation of cell growth (biological process, GO:0030308)
- Q15JD8: involved in, ISS

negative regulation of endothelial cell migration (biological process, GO:0010596)
- SP100 (Nuclear autoantigen Sp-100): involved in, ISS

negative regulation of ferroptosis (biological process, GO:0110076)
- GPX4: involved in, ISS

negative regulation of lipopolysaccharide-mediated signaling pathway (biological process, GO:0031665)
- DEFB118: involved in, ISS

negative regulation of monocyte differentiation (biological process, GO:0045656)
- MYC: involved in, ISS

negative regulation of neuron apoptotic process (biological process, GO:0043524)
- SOD1: involved in, ISS

negative regulation of oxidative stress-induced intrinsic apoptotic signaling pathway (biological process, GO:1902176)
- PPIA: involved in, ISS

negative regulation of protein K48-linked ubiquitination (biological process, GO:0061944)
- PPIA: involved in, ISS

negative regulation of protein export from nucleus (biological process, GO:0046826)
- SP100: involved in, ISS

negative regulation of protein kinase activity (biological process, GO:0006469)
- PPIA: involved in, ISS

negative regulation of protein phosphorylation (biological process, GO:0001933)
- PPIA: involved in, ISS

negative regulation of stress-activated MAPK cascade (biological process, GO:0032873)
- MYC: involved in, ISS
- PPIA: involved in, ISS

neurofilament cytoskeleton organization (biological process, GO:0060052)
- SOD1: involved in, ISS

neuron projection development (biological process, GO:0031175)
- APOE: involved in, ISS

neutrophil chemotaxis (biological process, GO:0030593)
- PPIA: involved in, ISS

nucleotide-binding oligomerization domain containing 2 signaling pathway (biological process, GO:0070431)
- NOD2: involved in, ISS

oligosaccharide metabolic process (biological process, GO:0009311)
- FUT5: involved in, ISS

ovarian follicle development (biological process, GO:0001541)
- SOD1: involved in, ISS

peptide cross-linking (biological process, GO:0018149)
- IVL: involved in, ISS

peripheral nervous system myelin maintenance (biological process, GO:0032287)
- SOD1: involved in, ISS

platelet activation (biological process, GO:0030168)
- PPIA: involved in, ISS

platelet aggregation (biological process, GO:0070527)
- PPIA: involved in, ISS

positive regulation of DNA-templated transcription (biological process, GO:0045893)
- MYC: involved in, ISS

positive regulation of MAPK cascade (biological process, GO:0043410)
- PPIA: involved in, ISS
- TRIM5: involved in, ISS
- SOD1: acts upstream of or within, ISS

positive regulation of amyloid-beta clearance (biological process, GO:1900223)
- APOE: involved in, ISS

positive regulation of axon extension (biological process, GO:0045773)
- MAPT: involved in, ISS

positive regulation of canonical NF-kappaB signal transduction (biological process, GO:0043123)
- TRIM5: involved in, ISS
- NOD2: involved in, ISS

positive regulation of cytokine production (biological process, GO:0001819)
- SOD1: involved in, ISS

positive regulation of cytokine production involved in immune response (biological process, GO:0002720)
- NOD2: involved in, ISS

positive regulation of epithelial cell proliferation (biological process, GO:0050679)
- MYC: involved in, ISS

positive regulation of fibroblast proliferation (biological process, GO:0048146)
- MYC: involved in, ISS

positive regulation of flagellated sperm motility involved in capacitation (biological process, GO:0060474)
- DEFB1: involved in, ISS

positive regulation of interleukin-1 beta production (biological process, GO:0032731)
- NOD2: involved in, ISS

positive regulation of interleukin-17 production (biological process, GO:0032740)
- NOD2: involved in, ISS

positive regulation of microtubule polymerization (biological process, GO:0031116)
- MAPT: involved in, ISS

positive regulation of mitophagy (biological process, GO:1901526)
- NOD2: involved in, ISS

positive regulation of protein phosphorylation (biological process, GO:0001934)
- PPIA: involved in, ISS

positive regulation of transcription by RNA polymerase II (biological process, GO:0045944)
- MYC: involved in, ISS
- NOD2: involved in, ISS

protein K63-linked ubiquitination (biological process, GO:0070534)
- TRIM5: involved in, ISS

protein N-linked glycosylation (biological process, GO:0006487)
- FUT5: involved in, ISS

protein O-linked glycosylation (biological process, GO:0006493)
- FUT5: involved in, ISS

protein peptidyl-prolyl isomerization (biological process, GO:0000413)
- PPIA: involved in, ISS

protein-containing complex assembly (biological process, GO:0065003)
- Q15JD8: involved in, ISS

proton motive force-driven ATP synthesis (biological process, GO:0015986)
- MT-ATP6: involved in, ISS

proton transmembrane transport (biological process, GO:1902600)
- MT-ATP6: involved in, ISS

putamen development (biological process, GO:0021758)
- FOXP2: involved in, ISS

rRNA metabolic process (biological process, GO:0016072)
- MYC: acts upstream of, ISS

reactive oxygen species metabolic process (biological process, GO:0072593)
- SOD1: involved in, ISS

regulation of DNA-templated transcription (biological process, GO:0006355)
- MYC: involved in, ISS

regulation of Fas signaling pathway (biological process, GO:1902044)
- SP100: involved in, ISS

regulation of angiogenesis (biological process, GO:0045765)
- SP100: involved in, ISS

regulation of apoptotic signaling pathway (biological process, GO:2001233)
- PPIA: involved in, ISS

regulation of appetite (biological process, GO:0032098)
- NOD2: involved in, ISS

regulation of blood pressure (biological process, GO:0008217)
- SOD1: involved in, ISS

regulation of extrinsic apoptotic signaling pathway via death domain receptors (biological process, GO:1902041)
- SP100: involved in, ISS

regulation of lipopolysaccharide-mediated signaling pathway (biological process, GO:0031664)
- TRIM5: involved in, ISS

regulation of mitochondrial membrane potential (biological process, GO:0051881)
- SOD1: involved in, ISS

regulation of multicellular organism growth (biological process, GO:0040014)
- SOD1: involved in, ISS

regulation of somatic stem cell population maintenance (biological process, GO:1904672)
- MYC: involved in, ISS

regulation of telomere maintenance (biological process, GO:0032204)
- MYC: involved in, ISS

regulation of transcription by RNA polymerase II (biological process, GO:0006357)
- SOD2: involved in, ISS

regulation of viral genome replication (biological process, GO:0045069)
- PPIA: involved in, ISS

relaxation of vascular associated smooth muscle (biological process, GO:0060087)
- SOD1: involved in, ISS

removal of superoxide radicals (biological process, GO:0019430)
- SOD1: involved in, ISS

respiratory chain complex IV assembly (biological process, GO:0008535)
- MT-CO3: involved in, ISS

response to UV-B (biological process, GO:0010224)
- IVL: involved in, ISS

response to axon injury (biological process, GO:0048678)
- SOD1: involved in, ISS

response to ethanol (biological process, GO:0045471)
- SOD1: involved in, ISS

response to heat (biological process, GO:0009408)
- SOD1: involved in, ISS

response to hydrogen peroxide (biological process, GO:0042542)
- SOD1: involved in, ISS

response to hypoxia (biological process, GO:0001666)
- Q15JD8: involved in, ISS

response to muramyl dipeptide (biological process, GO:0032495)
- NOD2: involved in, ISS

response to oxidative stress (biological process, GO:0006979)
- GPX4: involved in, ISS

response to superoxide (biological process, GO:0000303)
- SOD1: involved in, ISS

response to xenobiotic stimulus (biological process, GO:0009410)
- MYC: involved in, ISS

retina homeostasis (biological process, GO:0001895)
- SOD1: involved in, ISS

sensory perception of sound (biological process, GO:0007605)
- SOD1: involved in, ISS

spermatogenesis (biological process, GO:0007283)
- GPX4: involved in, ISS
- SOD1: involved in, ISS
- PRM2 (Protamine-2): involved in, ISS

succinate metabolic process (biological process, GO:0006105)
- ALDH5A1: involved in, ISS

superoxide metabolic process (biological process, GO:0006801)
- SOD2: involved in, ISS
- SOD1: involved in, ISS

telomere maintenance (biological process, GO:0000723)
- SP100: involved in, ISS

temperature homeostasis (biological process, GO:0001659)
- NOD2: involved in, ISS

transmission of nerve impulse (biological process, GO:0019226)
- SOD1: involved in, ISS

triglyceride-rich lipoprotein particle clearance (biological process, GO:0071830)
- APOE: involved in, ISS

very-low-density lipoprotein particle clearance (biological process, GO:0034447)
- APOE: involved in, ISS

Golgi apparatus (cellular component, GO:0005794)
- PRNP: located in, ISS

Mre11 complex (cellular component, GO:0030870)
- SP100: colocalizes with, ISS

P-body (cellular component, GO:0000932)
- TRIM5: located in, ISS

PML body (cellular component, GO:0016605)
- Q15JD8: located in, ISS
- SP100: located in, ISS

axon (cellular component, GO:0030424)
- MAPT: located in, ISS

basolateral plasma membrane (cellular component, GO:0016323)
- NOD2: located in, ISS

cell surface (cellular component, GO:0009986)
- MBL2 (Mannose-binding protein C): located in, ISS
- NOD2: located in, ISS

chromosome (cellular component, GO:0005694)
- MYC: located in, ISS
- PRM2: located in, ISS

connexin complex (cellular component, GO:0005922)
- GJB2: part of, ISS

cornified envelope (cellular component, GO:0001533)
- IVL: located in, ISS

cytoplasm (cellular component, GO:0005737)
- MAPT: located in, ISS
- GPX4: located in, ISS
- MYC: located in, ISS
- PPIA: located in, ISS
- TRIM5: located in, ISS
- SOD1: located in, ISS
- NOD2: located in, ISS
- SRY (Sex-determining region Y protein): located in, ISS
- SP100: located in, ISS

cytoplasmic ribonucleoprotein granule (cellular component, GO:0036464)
- TRIM5: located in, ISS

cytoplasmic vesicle (cellular component, GO:0031410)
- SOD1: located in, ISS

cytoskeleton (cellular component, GO:0005856)
- NOD2: located in, ISS

cytosol (cellular component, GO:0005829)
- GPX4: located in, ISS
- PPIA: located in, ISS
- SOD1: located in, ISS
- NOD2: located in, ISS

dendrite (cellular component, GO:0030425)
- MAPT: located in, ISS

dendrite cytoplasm (cellular component, GO:0032839)
- SOD1: located in, ISS

extracellular exosome (cellular component, GO:0070062)
- APOE: located in, ISS

extracellular matrix (cellular component, GO:0031012)
- APOE: located in, ISS

extracellular region (cellular component, GO:0005576)
- DEFB1: located in, ISS
- DEFB118: located in, ISS
- PPIA: located in, ISS
- MBL2: located in, ISS
- DEFB106A (Beta-defensin 106A): located in, ISS
- GPX3: located in, ISS
- APOE: located in, ISS
- DEFB126 (Beta-defensin 126): located in, ISS

extracellular vesicle (cellular component, GO:1903561)
- APOE: located in, ISS

extrinsic component of plasma membrane (cellular component, GO:0019897)
- NOD2: is active in, ISS

growth cone (cellular component, GO:0030426)
- MAPT: located in, ISS

high-density lipoprotein particle (cellular component, GO:0034364)
- APOE: part of, ISS

intermediate-density lipoprotein particle (cellular component, GO:0034363)
- APOE: part of, ISS

low-density lipoprotein particle (cellular component, GO:0034362)
- APOE: part of, ISS

membrane (cellular component, GO:0016020)
- DEFB1: located in, ISS
- DEFB106A: located in, ISS

membrane raft (cellular component, GO:0045121)
- CD209 (CD209 antigen): located in, ISS
- PRNP: colocalizes with, ISS

microvesicle (cellular component, GO:1990742)
- DEFB1: located in, ISS

mitochondrial inner membrane (cellular component, GO:0005743)
- MT-CO2: located in, ISS
- MT-ND4L: located in, ISS
- MT-CO3: located in, ISS
- MT-ND5: located in, ISS
- MT-ND4: located in, ISS
- MT-CYB (Cytochrome b): located in, ISS
- MT-ND1: located in, ISS
- MT-CO1: located in, ISS
- MT-ND3: located in, ISS
- MT-ND6: located in, ISS
- MT-ND2: located in, ISS

mitochondrion (cellular component, GO:0005739)
- GPX4: located in, ISS
- MT-CO2: located in, ISS
- SOD1: located in, ISS
- NOD2: located in, ISS

multivesicular body, internal vesicle (cellular component, GO:0097487)
- APOE: located in, ISS

neuronal cell body (cellular component, GO:0043025)
- SOD1: located in, ISS

nuclear speck (cellular component, GO:0016607)
- SRY: located in, ISS

nucleolus (cellular component, GO:0005730)
- MYC: located in, ISS
- Q15JD8: located in, ISS

nucleoplasm (cellular component, GO:0005654)
- MYC: located in, ISS
- Q15JD8: located in, ISS

nucleus (cellular component, GO:0005634)
- MYC: located in, ISS
- PPIA: located in, ISS
- TRIM5: located in, ISS
- SOD1: located in, ISS
- PRM2: located in, ISS
- SRY: located in, ISS
- SP100: located in, ISS

plasma membrane (cellular component, GO:0005886)
- MAPT: located in, ISS
- SOD1: colocalizes with, ISS
- PRNP: located in, ISS
- NOD2: located in, ISS
- GJB2: located in, ISS
- MC1R (Melanocyte-stimulating hormone receptor): located in, ISS

protein-containing complex (cellular component, GO:0032991)
- SOD1: part of, ISS
- NOD2: part of, ISS

proton-transporting ATP synthase complex (cellular component, GO:0045259)
- MT-ATP8 (ATP synthase protein 8): part of, ISS
- MT-ATP6: part of, ISS

respiratory chain complex I (cellular component, GO:0045271)
- MT-ND4L: part of, ISS

respiratory chain complex IV (cellular component, GO:0045277)
- MT-CO2: part of, ISS
- MT-CO3: part of, ISS
- MT-CO1: part of, ISS

sperm midpiece (cellular component, GO:0097225)
- DEFB1: located in, ISS

symbiont cell surface (cellular component, GO:0106139)
- MBL2: is active in, ISS

tubulin complex (cellular component, GO:0045298)
- MAPT: part of, ISS

very-low-density lipoprotein particle (cellular component, GO:0034361)
- APOE: part of, ISS

vesicle (cellular component, GO:0031982)
- NOD2: located in, ISS
